Organism: Bos taurus
Source: Gene Ontology annotations
Aspect: biological process
Evidence codes: IEA electronic annotation

Genes annotated directly (1):
- WNT5A (Wnt family member 5A): involved in, IEA

GO term: positive regulation of timing of anagen
Any process that activates or increases the frequency, rate or extent of timing of anagen, the growth phase of the hair cycle.
Identifier: GO:0051885
Parent terms: is a positive regulation of hair follicle maturation; is a regulation of timing of anagen
Regulates: positively regulates anagen
